ZNF623 (Homo sapiens): relations recorded in curated interaction databases

ZNF623 interacts with ARIH1 (BioGRID) [PMID 33961781]; ELAVL1 (BioGRID) [PMID 19322201]; GAPDHS (BioGRID) [PMID 33961781]; MOV10 (BioGRID) [PMID 22658674]; MX1 (BioGRID) [PMID 25447205]; NOTCH2 (BioGRID) [PMID 33961781]; PRKAR1B (BioGRID) [PMID 33961781]; SHMT2 (BioGRID) [PMID 22658674]; VIRMA (BioGRID) [PMID 29507755]; ZNF76 (IntAct/BioGRID) [PMID 32296183].